hereditary spastic paraplegia 83
Rattus norvegicus, Alliance of Genome Resources disease annotations

A hereditary spastic paraplegia characterized by progressive lower limb spasticity resulting in gait instability that has material basis in homozygous or compound heterozygous mutation in the HPDL gene on chromosome 1p34.1.

Identifier: DOID:0112346
Synonyms: spastic paraplegia 83 autosomal recessive; SPG83
Parent terms: is a autosomal recessive disease; is a hereditary spastic paraplegia
Evidence codes: IEA electronic annotation

Associated genes (1):
- Hpdl (4-hydroxyphenylpyruvate dioxygenase-like): implicated via orthology, IEA based on HPDL (Hsa)
